# RELB

Organism: Homo sapiens
Source: Enrichr library Enrichr Submissions TF-Gene Coocurrence
Set type: genes that most often occur with a transcription factor in gene lists submitted by users
Resource: http://amp.pharm.mssm.edu/Enrichr

Genes (299):
ABCA1, ADAM8, ADGRE5, ADM, AHNAK, AHR, ANXA1, ANXA2, APOE, ARID5A, ARL4C, ATF3, AURKB, B2M, BCL3, BCL6, BHLHE40, BIRC3, BST2, BTG1, BTG2, C3, CAPG, CASP4, CCL2,
CCL20, CCL5, CCN1, CCN2, CCND1, CD14, CD274, CD40, CD44, CD68, CD74, CD82, CD83, CDKN1A, CEBPB, CEBPD, CELSR1, CFLAR, CHAC1, CLU, COL1A1, CORO1A, CSF1, CSRNP1, CSTB,
CTSC, CTSS, CXCL1, CXCL10, CXCL16, CXCL2, CXCL3, CXCL8, CXCR4, DDIT3, DDIT4, DDR2, DDX60, DLC1, DRAM1, DUSP1, DUSP2, DUSP4, DUSP5, DUSP6, EDN1, EGR1, EGR2, EHD1, EMP1,
EMP3, EPHA2, ETS1, ETS2, F3, FAS, FHL2, FN1, FOS, FOSB, FOSL1, FOSL2, FSCN1, G0S2, GADD45A, GADD45B, GBP1, GBP2, GBP3, GBP4, GCH1, GDF15, GEM, GRN, HBEGF,
HELZ2, HES1, HIF1A, HMOX1, HOOK2, HSPB1, ICAM1, ID1, ID2, ID3, IER2, IER3, IER5, IFI30, IFI35, IFI44, IFIH1, IFIT1, IFIT2, IFIT3, IFITM1, IFITM3, IFNGR2, IGFBP3, IKBKE,
IL1A, IL1B, IL1RN, IL32, IL6, IL7R, INHBA, INSIG1, IRAK2, IRF1, IRF7, IRF8, IRF9, IRS2, ISG15, ISG20, ITM2C, JUN, JUNB, JUND, KLF10, KLF2, KLF4, KLF6, LCP1,
LGALS1, LGALS3, LGALS3BP, LIF, LRIG1, LTB, LYN, MAFF, MAP3K8, MARCKSL1, MCL1, MMP14, MMP9, MT2A, MTHFD2, MVP, MX1, MXD1, MYC, NAMPT, NCOA3, NDRG1, NEDD9, NFIL3, NFKB1,
NFKB2, NFKBIA, NFKBIE, NFKBIZ, NIBAN1, NINJ1, NR4A1, NR4A2, NR4A3, NUPR1, OAS2, OAS3, OASL, OPTN, PARP12, PARP14, PARP9, PDE4B, PFKFB3, PHLDA1, PIM1, PIM3, PKN1, PLAU, PLAUR,
PLK2, PLK3, PLSCR1, PMAIP1, PMEPA1, POLR1G, PPP1R15A, PRDM1, PRG2, PRNP, PSMB10, PSMB8, PSMB9, PSME2, PTGER4, PTGS2, PTP4A3, PXDN, RAC2, REL, RGS16, RGS2, RHBDF2, RHOB, RIGI,
RIPK2, RND3, RNF19B, RSAD2, RTP4, RUNX1, S100A4, S100A6, SAMD9L, SAT1, SDC4, SERPINB8, SERPINE1, SGK1, SLC15A3, SLC2A1, SLC2A3, SLC2A6, SLC7A11, SLC7A5, SMAD3, SMIM29, SOCS1, SOCS2, SOCS3,
SOD2, SOX4, SPHK1, SPP1, SQSTM1, SRGN, STAT1, STAT3, STAT5A, STX11, TAGLN2, TAP1, TAPBP, TGFB1, TGFBI, TGIF1, TGM2, THBS1, TIMP1, TINAGL1, TLR2, TNC, TNF, TNFAIP2, TNFAIP3,
TNFAIP6, TNFRSF12A, TNFRSF1B, TNFRSF9, TNFSF10, TNIP1, TRAF1, TRAF3, TRIB1, TRIB3, TSC22D3, TUBB6, TXNIP, UBE2L6, UPP1, USP18, VCAM1, VEGFA, VIM, XAF1, XBP1, ZC3H12A, ZFP36, ZFP36L1
